Organism: Arabidopsis thaliana
Source: Gene Ontology annotations
Aspect: biological process
Evidence codes: IBA biological aspect of ancestor; IEA electronic annotation; IGI genetic interaction; IMP mutant phenotype

Genes annotated directly (21):
- SK 11 (shaggy-related kinase 11): acts upstream of or within, IMP PMID:10758494
- DOT2 (SART-1 family): acts upstream of or within, IMP PMID:19000164
- ACC1 (acetyl-CoA carboxylase 1): acts upstream of or within, IMP PMID:9011083
- PLL1 (poltergeist like 1): acts upstream of or within, IGI with CLV3, POL PMID:16112663
- RPT2a (regulatory particle AAA-ATPase 2A): acts upstream of or within, IMP PMID:15073153
- FAS2 (Transducin/WD40 repeat-like superfamily protein): acts upstream of or within, IMP PMID:11163246
- TOP1ALPHA (DNA topoisomerase I alpha): acts upstream of or within, IMP PMID:20228247
- DRL1: acts upstream of or within, IMP PMID:12615938
- AT1G51160 (SNARE-like superfamily protein): acts upstream of or within, IMP PMID:30080609
- TRN1: acts upstream of or within, IMP PMID:10887093
- TSK (tetratricopeptide repeat (TPR)-containing protein): acts upstream of or within, IMP PMID:15125773 | involved in, IEA; IBA
- MEE22 (maternal effect embryo arrest 22): acts upstream of or within, IMP PMID:18980659
- AT3G08880 (plectin-like protein): acts upstream of or within, IMP PMID:29356153
- CYP71 (cyclophilin71): acts upstream of or within, IMP PMID:17704213
- ATSK12 (Protein kinase superfamily protein): acts upstream of or within, IMP PMID:10758494
- UFO (F-box family protein): acts upstream of or within, IMP PMID:10607296
- AT4G32700 (MUS308 and mammalian DNA polymerase-like protein): involved in, IMP PMID:16517762
- EYE (conserved oligomeric Golgi complex component-related / COG complex component-like protein): acts upstream of or within, IMP PMID:18422605
- AP1 (K-box region and MADS-box transcription factor family protein): acts upstream of or within, IMP PMID:10368173
- AFO (Plant-specific transcription factor YABBY family protein): acts upstream of or within, IMP PMID:9878633
- TRN2 (Tetraspanin family protein): acts upstream of or within, IMP PMID:10887093

Further genes annotated to more specific terms (32):
- RR1 (response regulator 1)
- OBE1 (potyvirus VPg interacting protein (DUF1423))
- CUC1 (NAC (No Apical Meristem) domain transcriptional regulator superfamily protein)
- WOX14 (WUSCHEL related homeobox 14)
- WUS (Homeodomain-like superfamily protein)
- AGO10 (Stabilizer of iron transporter SufD / Polynucleotidyl transferase)
- CUC3 (NAC (No Apical Meristem) domain transcriptional regulator superfamily protein)
- LAS (GRAS family transcription factor)
- HB-8 (homeobox-leucine zipper protein ATHB-8)
- CLE44 (CLAVATA3/ESR-RELATED 44)
- TPR1
- ATHB-15 (Homeobox-leucine zipper family protein / lipid-binding START domain-containing protein)
- RPS10B (RNA binding Plectin/S10 domain-containing protein)
- SRD2 (snRNA activating complex family protein)
- TPL (Transducin family protein / WD-40 repeat family protein)
- PSD (ARM repeat superfamily protein)
- CUC2 (NAC (No Apical Meristem) domain transcriptional regulator superfamily protein)
- HBT (CDC27 family protein)
- VCS (Transducin/WD40 repeat-like superfamily protein)
- DCP2 (decapping 2)
- OBE2 (potyvirus VPg interacting protein (DUF1423))
- SUB (Leucine-rich repeat protein kinase family protein)
- MYB37 (myb domain protein 37)
- PHV (Homeobox-leucine zipper family protein / lipid-binding START domain-containing protein)
- REV (Homeobox-leucine zipper family protein / lipid-binding START domain-containing protein)
- RFC3
- TTA1 (class I heat shock protein, putative (DUF1423))
- CLE42 (CLAVATA3/ESR-RELATED 42)
- TTA2 (fibronectin type III domain protein (DUF1423))
- PHB (Homeobox-leucine zipper family protein / lipid-binding START domain-containing protein)
- CLE41 (CLAVATA3/ESR-RELATED 41)
- AT5G01305 (transcription factor bHLH140-like protein)

GO term: meristem structural organization
Organization of a region of tissue in a plant that is composed of one or more undifferentiated cells capable of undergoing mitosis and differentiation, thereby effecting growth and development of a plant by giving rise to more meristem or specialized tissue.
Identifier: GO:0009933
Parent terms: is a anatomical structure arrangement; part of meristem development
Child terms with annotated genes: meristem initiation (33)
